Organism: Mus musculus
Source: Gene Ontology annotations
Aspect: biological process
Evidence codes: IEA electronic annotation; ISO sequence orthology; ISS sequence or structural similarity

Genes annotated directly (3):
- Thbs1 (thrombospondin 1): acts upstream of or within, ISO PMID:16150726
- Notch1 (notch 1): involved in, ISS; IEA; ISO
- Hrg (histidine-rich glycoprotein): involved in, ISS; ISO

Further genes annotated to more specific terms (1):
- Cxcl13 (C-X-C motif chemokine ligand 13)

GO term: negative regulation of endothelial cell chemotaxis
Any process that stops, prevents or reduces the frequency, rate or extent of endothelial cell chemotaxis.
Identifier: GO:2001027
Parent terms: is a negative regulation of endothelial cell migration; is a negative regulation of chemotaxis; is a regulation of endothelial cell chemotaxis
Regulates: negatively regulates endothelial cell chemotaxis
Child terms with annotated genes: negative regulation of endothelial cell chemotaxis to fibroblast growth factor (1)
